Drug targets in DrugBank (Homo sapiens), target genes, then the drug

ACTA1: Tmr
ACTA1: Ulapualide A
ACTN1: Human calcitonin
ADA: (2S,3R)-3-(6-amino-9H-purin-9-yl)nonan-2-ol
ADA: 1-((1R)-1-(HYDROXYMETHYL)-3-{6-[(3-PHENYLPROPANOYL)AMINO]-1H-INDOL-1-YL}PROPYL)-1H-IMIDAZOLE-4-CARBOXAMIDE
ADA: 1-((1R,2S)-1-{2-[2-(4-CHLOROPHENYL)-1,3-BENZOXAZOL-7-YL]ETHYL}-2-HYDROXYPROPYL)-1H-IMIDAZOLE-4-CARBOXAMIDE
ADA: 1-Deaza-Adenosine
ADA: 1-{(1R,2S)-2-HYDROXY-1-[2-(2-NAPHTHYLOXY)ETHYL]PROPYL}-1H-IMIDAZONE-4-CARBOXAMIDE
ADA: 6-hydroxy-1,6-dihydro purine nucleoside
ADA: 7,8-dihydroinosine
ADA, PDE4A, RCAN1, PDE5A, PDE10A, ORM1: Dipyridamole
ADA: FR-234938
ADA: FR117016
ADA: FR221647
ADA: FR230513
ADA: FR236913
ADA: FR239087
ADA: Nebularine
ADA: Pentostatin
ADAM10: XL784
ADAM17: (1S,3R,6S)-4-oxo-6-{4-[(2-phenylquinolin-4-yl)methoxy]phenyl}-5-azaspiro[2.4]heptane-1-carboxylic acid
ADAM17: (3S)-1-{[4-(but-2-yn-1-yloxy)phenyl]sulfonyl}pyrrolidine-3-thiol
ADAM17: (3S)-4-{[4-(BUT-2-YNYLOXY)PHENYL]SULFONYL}-N-HYDROXY-2,2-DIMETHYLTHIOMORPHOLINE-3-CARBOXAMIDE
ADAM17: 3-{[4-(but-2-yn-1-yloxy)phenyl]sulfonyl}propane-1-thiol
ADAM17: 4-({4-[(4-AMINOBUT-2-YNYL)OXY]PHENYL}SULFONYL)-N-HYDROXY-2,2-DIMETHYLTHIOMORPHOLINE-3-CARBOXAMIDE
ADAM17, MMP13, MMP1: Apratastat
ADAM17: N-{[4-(but-2-yn-1-yloxy)phenyl]sulfonyl}-5-methyl-D-tryptophan
ADAM17: methyl (1R,2S)-2-(hydroxycarbamoyl)-1-{4-[(2-methylquinolin-4-yl)methoxy]benzyl}cyclopropanecarboxylate
ADAM28: (2R,3R)-N^1^-[(1S)-2,2-DIMETHYL-1-(METHYLCARBAMOYL)PROPYL]-N^4^-HYDROXY-2-(2-METHYLPROPYL)-3-{[(1,3-THIAZOL-2-YLCARBONYL)AMINO]METHYL}BUTANEDIAMIDE
ADAM28: 2-(Thiomethylene)-4-Methylpentanoic Acid
ADAM28: Furoyl-Leucine
ADAM28, MMP13, MMP14, MMP1, MMP3, MMP8, MMP2, MMP12, ACAN, MMP9: Ilomastat
ADAM28: N-[(Furan-2-Yl)Carbonyl]-(S)-Leucyl-(R)-[1-Amino-2(1h-Indol-3-Yl)Ethyl]-Phosphonic Acid
ADAM9: INCB7839
ADAMTS5: (2R)-N~4~-hydroxy-2-(3-hydroxybenzyl)-N~1~-[(1S,2R)-2-hydroxy-2,3-dihydro-1H-inden-1-yl]butanediamide
ADAMTS5: AGG-523
ADAMTS5: N-hydroxy-4-({4-[4-(trifluoromethyl)phenoxy]phenyl}sulfonyl)tetrahydro-2H-pyran-4-carboxamide
ADCY1, CHRM2, CHRM3, CHRM1, CHRM4, CHRM5: Hyoscyamine
ADCY2, ADCY1, ADCY5: Aurothioglucose
ADCYAP1: 2,6-Diamino-Hexanoic Acid Amide
